GO term: checkpoint clamp complex
Species: Drosophila melanogaster
Database: Gene Ontology annotations
Description: Conserved heterotrimeric complex of PCNA-like proteins that is loaded onto DNA at sites of DNA damage.
Identifier: GO:0030896
Synonyms: CCC; Rad9-Hus1-Rad1 (9-1-1) clamp complex
Parent terms: is a nuclear protein-containing complex; part of condensed nuclear chromosome
Aspect: cellular component
Evidence codes: IBA biological aspect of ancestor; IDA direct assay; IEA electronic annotation; IPI physical interaction

Genes annotated directly (3):
- Hus1-like (Hus1-like): part of, IDA PMID:22666434; IPI PMID:22666434; IEA; IBA
- Rad1 (Radiation insensitive 1): part of, IDA PMID:22666434; IPI PMID:22666434; IBA
- Rad9 (Rad9): part of, IDA PMID:22666434; IPI PMID:22666434; IEA
